Set: TG(20:4(5Z,8Z,11Z,14Z)/18:3(6Z,9Z,12Z)/22:4(7Z,10Z,13Z,16Z))
Species: Homo sapiens
Database: Harmonizome dataset HMDB Metabolites of Enzymes
Link: http://www.hmdb.ca/metabolites/HMDB54190
Set type: metabolite
Association: protein-metabolite associations by manual literature curation
Measurement: association by literature curation

Genes (34):
- APOE (apolipoprotein E)
- PNLIPRP2 (pancreatic lipase related protein 2 (gene/pseudogene))
- LIPC (lipase C, hepatic type)
- MOGAT3 (monoacylglycerol O-acyltransferase 3)
- CPT1B (carnitine palmitoyltransferase 1B)
- PNLIPRP1 (pancreatic lipase related protein 1)
- MOGAT1 (monoacylglycerol O-acyltransferase 1)
- APOA1 (apolipoprotein A1)
- MGLL (monoglyceride lipase)
- LIPE (lipase E, hormone sensitive type)
- DGAT1 (diacylglycerol O-acyltransferase 1)
- CEL (carboxyl ester lipase)
- MOGAT2 (monoacylglycerol O-acyltransferase 2)
- PNLIP (pancreatic lipase)
- APOC3 (apolipoprotein C3)
- CD36 (CD36 molecule (CD36 blood group))
- CPT2 (carnitine palmitoyltransferase 2)
- DGAT2 (diacylglycerol O-acyltransferase 2)
- CETP (cholesteryl ester transfer protein)
- LIPA (lipase A, lysosomal acid type)
- LIPG (lipase G, endothelial type)
- APOA5 (apolipoprotein A5)
- MTTP (microsomal triglyceride transfer protein)
- APOB (apolipoprotein B)
- PNPLA3 (patatin like domain 3, 1-acylglycerol-3-phosphate O-acyltransferase)
- PNPLA4 (patatin like domain 4, phospholipase and triacylglycerol lipase)
- LIPF (lipase F, gastric type)
- CPT1A (carnitine palmitoyltransferase 1A)
- SLC27A1 (solute carrier family 27 member 1)
- PLB1 (phospholipase B1)
- LPL (lipoprotein lipase)
- APOA4 (apolipoprotein A4)
- CES1 (carboxylesterase 1)
- P4HB (prolyl 4-hydroxylase subunit beta)
